Common variable immunodeficiency
Homo sapiens, Enrichr library Rare Diseases AutoRIF Gene Lists

Set type: genes associated with a disease
Resource: https://amp.pharm.mssm.edu/geneshot/

Genes (114):
ABO, ACE, ADA, AICDA, AIRE, ARC, BAD, BCR, BTK, C2, C3, C4A, C4B, CCL2, CCR5, CCR7, CD14, CD19, CD2, CD22, CD24, CD27, CD28, CD34, CD38,
CD4, CD40, CD40LG, CD5, CD69, CD70, CD79A, CD80, CD81, CD86, CIC, CRP, CTLA4, CXCL10, CXCR3, CXCR4, CXCR5, DOCK8, FAS, FASLG, FCGR3B, FOXP3, GPI, HLA-A, HLA-B,
HLA-DQB1, HP, ICOS, ICOSLG, IKBKB, IKBKG, IKZF1, IL10, IL13, IL17C, IL18, IL2, IL21, IL21R, IL2RA, IL2RG, IL4, IL6, ITCH, JAK3, LCK, LRBA, MAL, MKI67, MSH5,
MYC, MYD88, NFKB1, NFKB2, NODAL, NUCLEOLIN, PDCD1, PIK3CD, PIK3R1, PIP, PML, PNP, POMC, PRDM1, PRKCD, RAG1, RAG2, RHO, SH2D1A, SRC, SRI, STAT1, STAT3, TAT, TG,
TLR2, TLR3, TLR4, TLR7, TLR9, TNF, TNFRSF13B, TNFRSF13C, TNFSF13, TNFSF13B, UNG, VAV1, XIAP, ZAP70
